Organism: Xenopus laevis
Source: Xenbase phenotype annotations

Genes whose perturbation gives this phenotype (2):
- wdr5.S (WD repeat domain 5 S homeolog): morpholino injection PMID:22813747
- wdr5.L (WD repeat domain 5 L homeolog): morpholino injection PMID:22813747

Phenotype: absent blood in the heart
Absence of the blood in the heart.
Identifier: XPO:0103680
Synonyms: Missing blood in the heart
